Gene set: chr21p11
Species: Homo sapiens
Database: MSigDB 2026.2.Hs, positional gene sets
Description: Ensembl 116 genes in cytogenetic band chr21p11
Exact source: Ensembl 116 human gene annotation on the GRCh38.p14 reference chromosomes only.

Members (40):
- ENSG00000276289
- SNX18P10 (sorting nexin 18 pseudogene 10)
- ENSG00000273590
- NCOR1P4 (NCOR1 pseudogene 4)
- LINC01667 (long independently transcribed non-coding RNA 1667)
- RNA5-8SN2 (RNA, 5.8S ribosomal N2)
- MIR6724-4 (microRNA 6724-4)
- MIR3648-1 (microRNA 3648-1)
- CTBP2P9 (CTBP2 pseudogene 9)
- SLC25A15P4 (solute carrier family 25 member 15 pseudogene 4)
- ENSG00000278961
- LINC03105 (long independently transcribed non-coding RNA 3105)
- RNA5-8SN1 (RNA, 5.8S ribosomal N1)
- MTCO1P1 (MT-CO1 pseudogene 1)
- RPSAP68 (ribosomal protein SA pseudogene 68)
- VN1R7P (vomeronasal 1 receptor 7, pseudogene)
- CDRT15P8 (CDRT15 pseudogene 8)
- SOWAHCP2 (SOWAHC pseudogene 2)
- IGHV1OR21-1 (immunoglobulin heavy variable 1/OR21-1 (non-functional))
- ENSG00000277277
- MIR6724-1 (microRNA 6724-1)
- CYCSP41 (CYCS pseudogene 41)
- MIR3648-2 (microRNA 3648-2)
- ENSG00000278932
- EIF3FP1 (eukaryotic translation initiation factor 3 subunit F pseudogene 1)
- ENSG00000275496
- ENSG00000280441
- SNX18P12 (sorting nexin 18 pseudogene 12)
- TPTE (transmembrane phosphatase with tensin homology)
- CDRT15P9 (CDRT15 pseudogene 9)
- LINC01666 (long independently transcribed non-coding RNA 1666)
- MIR6724-3 (microRNA 6724-3)
- BAGE2 (BAGE family member 2 (pseudogene))
- 5_8S_rRNA
- ENSG00000310061
- TEKT4P2 (tektin 4 pseudogene 2)
- RNA5-8SN3 (RNA, 5.8S ribosomal N3)
- CTBP2P10 (CTBP2 pseudogene 10)
- MIR6724-2 (microRNA 6724-2)
- RN7SL52P (RNA, 7SL, cytoplasmic 52, pseudogene)
